sterol binding
Sus scrofa, Gene Ontology annotations

Binding to a sterol, a steroid containing a hydroxy group in the 3 position, closely related to cholestan-3-ol.

Identifier: GO:0032934
Parent terms: is a steroid binding
Child terms with annotated genes: oxysterol binding (14); cholesterol binding (34)
Aspect: molecular function
Evidence codes: IBA biological aspect of ancestor; IEA electronic annotation; ISS sequence or structural similarity

Genes annotated directly (7):
- FABP1 (fatty acid binding protein 1): enables, IEA
- NPC2 (NPC intracellular cholesterol transporter 2): enables, IEA
- OSBP (oxysterol binding protein): enables, IBA; IEA
- OSBPL11 (oxysterol binding protein like 11): enables, IBA
- OSBPL9 (oxysterol binding protein like 9): enables, IBA
- PLEKHA3 (pleckstrin homology domain containing A3): enables, IBA
- SCAP (SREBF chaperone): enables, IEA; ISS

Further genes annotated to more specific terms (44):
- ANXA6 (annexin A6)
- APOD (apolipoprotein D)
- CAV1 (caveolin 1)
- CD81 (CD81 molecule)
- EPHX1 (epoxide hydrolase 1)
- GAS1 (growth arrest specific 1)
- GPR141 (G protein-coupled receptor 141)
- GPR141B (G protein-coupled receptor 141B)
- GPR155 (G protein-coupled receptor 155)
- GPR183 (G protein-coupled receptor 183)
- GRAMD1B (GRAM domain containing 1B)
- GRAMD1C (GRAM domain containing 1C)
- INSIG1 (insulin induced gene 1)
- INSIG2 (insulin induced gene 2)
- LOC110255849
- MINAR2 (membrane integral NOTCH2 associated receptor 2)
- NPC1 (NPC intracellular cholesterol transporter 1)
- NPC1L1 (NPC1 like intracellular cholesterol transporter 1)
- OSBP2 (oxysterol binding protein 2)
- OSBPL10 (oxysterol binding protein like 10)
- OSBPL1A (oxysterol binding protein like 1A)
- OSBPL3 (oxysterol binding protein like 3)
- OSBPL5 (oxysterol binding protein like 5)
- OSBPL7 (oxysterol binding protein like 7)
- OSBPL8 (oxysterol binding protein like 8)
- PMP2 (peripheral myelin protein 2)
- PPP1R1B (protein phosphatase 1 regulatory inhibitor subunit 1B)
- SIDT1 (SID1 transmembrane family member 1)
- SLC38A9 (solute carrier family 38 member 9)
- SMO (smoothened, frizzled class receptor)
- SOAT1 (sterol O-acyltransferase 1)
- SOAT2 (sterol O-acyltransferase 2)
- STAR (steroidogenic acute regulatory protein)
- STARD3NL (STARD3 N-terminal like)
- STARD4 (StAR related lipid transfer domain containing 4)
- STARD5 (StAR related lipid transfer domain containing 5)
- STING1 (stimulator of interferon response cGAMP interactor 1)
- SULT2B1 (sulfotransferase family 2B member 1)
- SYP (synaptophysin)
- TMEM97 (transmembrane protein 97)
- TSPO2 (translocator protein 2)
- VDAC1 (voltage dependent anion channel 1)
- VDAC2 (voltage dependent anion channel 2)
- VMA12 (vacuolar ATPase assembly factor VMA12)
